Early young adult onset
Homo sapiens, Human Phenotype Ontology gene annotations

Onset of disease at an age of greater than or equal to 16 to under 19 years.

Identifier: HP:0025708
Parent terms: is a Young adult onset

Genes with this phenotype in their diseases (73):
- ALG10B (ALG10 alpha-1,2-glucosyltransferase B): long QT syndrome 2 (OMIM:613688, 1/1)
- ATP2A2 (ATPase sarcoplasmic/endoplasmic reticulum Ca2+ transporting 2): Rhabdomyolysis 2 (OMIM:621236, 1/14)
- B2M (beta-2-microglobulin): hypoproteinemia, hypercatabolic (OMIM:241600, 1/2)
- B4GALNT1 (beta-1,4-N-acetyl-galactosaminyltransferase 1): hereditary spastic paraplegia 26 (OMIM:609195, 1/18)
- CARD9 (caspase recruitment domain family member 9): predisposition to invasive fungal disease due to CARD9 deficiency (OMIM:212050)
- CEBPE (CCAAT enhancer binding protein epsilon): immunodeficiency 108 (OMIM:260570, 2/3)
- CFAP54 (cilia and flagella associated protein 54): spermatogenic failure 98 (OMIM:621124, 3/3)
- CLCN1 (chloride voltage-gated channel 1): myotonia congenita, autosomal dominant (OMIM:160800)
- CLN3 (CLN3 lysosomal/endosomal transmembrane protein, battenin): retinitis pigmentosa 101 (OMIM:621548, 1/10)
- CNNM2 (cyclin and CBS domain divalent metal cation transport mediator 2): hypomagnesemia, seizures, and impaired intellectual development 1 (OMIM:616418, 1/6)
- COL2A1 (collagen type II alpha 1 chain): avascular necrosis of femoral head, primary, 1 (OMIM:608805, 2/2)
- CYLD (CYLD lysine 63 deubiquitinase): trichoepithelioma, multiple familial, 1 (OMIM:601606)
- DGKE (diacylglycerol kinase epsilon): immunoglobulin-mediated membranoproliferative glomerulonephritis (OMIM:615008, 1/9)
- DNAJC3 (DnaJ heat shock protein family (Hsp40) member C3): juvenile-onset diabetes mellitus-central and peripheral neurodegeneration syndrome (OMIM:616192, 1/5)
- DSP (desmoplakin): arrhythmogenic right ventricular dysplasia 8 (OMIM:607450, 1/1)
- EIF2AK2 (eukaryotic translation initiation factor 2 alpha kinase 2): dystonia 33 (OMIM:619687, 1/11)
- ERCC6L2 (ERCC excision repair 6 like 2): pancytopenia-developmental delay syndrome (OMIM:615715, 1/3)
- ESR2 (estrogen receptor 2): ovarian dysgenesis 8 (OMIM:618187, 1/1)
- ETFA (electron transfer flavoprotein subunit alpha): multiple acyl-CoA dehydrogenase deficiency (OMIM:231680, 1/4)
- ETFB (electron transfer flavoprotein subunit beta): multiple acyl-CoA dehydrogenase deficiency (OMIM:231680, 1/4)
- ETFDH (electron transfer flavoprotein dehydrogenase): multiple acyl-CoA dehydrogenase deficiency (OMIM:231680, 1/4)
- GPIHBP1 (glycosylphosphatidylinositol anchored high density lipoprotein binding protein 1): hyperlipoproteinemia, type 1D (OMIM:615947, 2/2)
- GYG1 (glycogenin 1): glycogen storage disease XV (OMIM:613507, 1/1)
- HCN4 (hyperpolarization activated cyclic nucleotide gated potassium channel 4): sick sinus syndrome 2, autosomal dominant (OMIM:163800, 1/1)
- HGSNAT (heparan-alpha-glucosaminide N-acetyltransferase): retinitis pigmentosa 73 (OMIM:616544, 1/6)
- HROB (homologous recombination factor with OB-fold): Ovarian Dysgenesis 11 (OMIM:620897, 1/1)
- HTRA1 (HtrA serine peptidase 1): cerebral arteriopathy, autosomal recessive, with subcortical infarcts and leukoencephalopathy 2 (OMIM:600142, 1/6)
- INS (insulin): type 1 diabetes mellitus 2 (OMIM:125852, 2/2)
- KASH5 (KASH domain containing 5): Primary Ovarian Insufficiency 22 (OMIM:620548, 1/1)
- KCNA5 (potassium voltage-gated channel subfamily A member 5): atrial fibrillation, familial, 7 (OMIM:612240, 2/2)
- KCNE1 (potassium voltage-gated channel subfamily E regulatory subunit 1): long QT syndrome 5 (OMIM:613695, 2/2)
- KCNH2 (potassium voltage-gated channel subfamily H member 2): long QT syndrome 2 (OMIM:613688, 1/1)
- KCNJ2 (potassium inwardly rectifying channel subfamily J member 2): Andersen-Tawil syndrome (OMIM:170390, 1/2)
- KCNJ5 (potassium inwardly rectifying channel subfamily J member 5): long QT syndrome 13 (OMIM:613485, 1/2)
- KCTD17 (potassium channel tetramerization domain containing 17): myoclonic dystonia 26 (OMIM:616398, 1/8)
- LHB (luteinizing hormone subunit beta): hypogonadotropic hypogonadism 23 with or without anosmia (OMIM:228300, 2/2)
- LIG3 (DNA ligase 3): mitochondrial DNA depletion syndrome 20 (mngie type) (OMIM:619780, 2/7)
- LMNA (lamin A/C): Emery-Dreifuss muscular dystrophy 2, autosomal dominant (OMIM:181350, 1/1)
- NRCAM (neuronal cell adhesion molecule): neurodevelopmental disorder with neuromuscular and skeletal abnormalities (OMIM:619833, 1/10)
- P2RX2 (purinergic receptor P2X 2): autosomal dominant nonsyndromic hearing loss 41 (OMIM:608224)
- PABPC1L (poly(A) binding protein cytoplasmic 1 like): oocyte/zygote/embryo maturation arrest 22 (OMIM:621093, 2/3)
- PIK3R5 (phosphoinositide-3-kinase regulatory subunit 5): ataxia with oculomotor apraxia type 3 (OMIM:615217, 2/4)
- PMP2 (peripheral myelin protein 2): Charcot-Marie-Tooth disease, demyelinating, type 1G (OMIM:618279, 1/3)
- POLG (DNA polymerase gamma, catalytic subunit): sensory ataxic neuropathy, dysarthria, and ophthalmoparesis (OMIM:607459, 1/1)
- POPDC1 (popeye domain cAMP effector 1): autosomal recessive limb-girdle muscular dystrophy type 2X (OMIM:616812, 1/3)
- PRKN (parkin RBR E3 ubiquitin protein ligase): autosomal recessive juvenile Parkinson disease 2 (OMIM:600116, 1/3)
- PRKRA (protein activator of interferon induced protein kinase EIF2AK2): dystonia 16 (OMIM:612067, 1/7)
- PRRT2 (proline rich transmembrane protein 2): infantile convulsions and choreoathetosis (OMIM:602066, 2/24)
- REEP1 (receptor accessory protein 1): neuronopathy, distal hereditary motor, type 5B (OMIM:614751, 1/3)
- REEP6 (receptor accessory protein 6): retinitis pigmentosa 77 (OMIM:617304, 1/5)
- RNF216 (ring finger protein 216): cerebellar ataxia-hypogonadism syndrome (OMIM:212840, 1/12)
- RRAGD (Ras related GTP binding D): hypomagnesemia 7, renal, with or without dilated cardiomyopathy (OMIM:620152, 1/9)
- SCARB2 (scavenger receptor class B member 2): action myoclonus-renal failure syndrome (OMIM:254900, 1/2)
- SELENBP1 (selenium binding protein 1): extraoral halitosis due to methanethiol oxidase deficiency (OMIM:618148, 1/4)
- SEMA3A (semaphorin 3A): hypogonadotropic hypogonadism 16 with or without anosmia (OMIM:614897, 3/3)
- SERPINA1 (serpin family A member 1): alpha 1-antitrypsin deficiency (OMIM:613490, 1/1)
- SLC4A4 (solute carrier family 4 member 4): autosomal recessive proximal renal tubular acidosis (OMIM:604278, 1/2)
- SMN1 (survival of motor neuron 1, telomeric): spinal muscular atrophy, type III (OMIM:253400, 1/2)
- SMN2 (survival of motor neuron 2, centromeric): spinal muscular atrophy, type III (OMIM:253400, 1/2)
- SNTA1 (syntrophin alpha 1): long QT syndrome 12 (OMIM:612955, 1/1)
- SOHLH1 (spermatogenesis and oogenesis specific basic helix-loop-helix 1): ovarian dysgenesis 5 (OMIM:617690, 1/4)
- SPTLC1 (serine palmitoyltransferase long chain base subunit 1): amyotrophic lateral sclerosis 27, juvenile (OMIM:620285, 3/11)
- STAT1 (signal transducer and activator of transcription 1): autoimmune enteropathy and endocrinopathy - susceptibility to chronic infections syndrome (OMIM:614162, 1/5)
- TLR7 (toll like receptor 7): systemic lupus erythematosus 17 (OMIM:301080, 1/3)
- TLR8 (toll like receptor 8): immunodeficiency 98 with autoinflammation, X-linked (OMIM:301078, 1/6)
- TOR1AIP1 (torsin 1A interacting protein 1): autosomal recessive limb-girdle muscular dystrophy type 2Y (OMIM:617072, 1/2)
- TPP1 (tripeptidyl peptidase 1): autosomal recessive spinocerebellar ataxia 7 (OMIM:609270, 1/6)
- TRNT1 (tRNA nucleotidyl transferase 1): retinitis pigmentosa and erythrocytic microcytosis (OMIM:616959, 1/3)
- TTN (titin): autosomal recessive limb-girdle muscular dystrophy type 2J (OMIM:608807, 1/1)
- TUBA4A (tubulin alpha 4a): oocyte/zygote/embryo maturation arrest 23 (OMIM:621231, 2/6)
- TWNK (twinkle mtDNA helicase): sensory ataxic neuropathy, dysarthria, and ophthalmoparesis (OMIM:607459, 1/1)
- UNC13D (unc-13 homolog D): familial hemophagocytic lymphohistiocytosis 3 (OMIM:608898, 1/15)
- WNT4 (Wnt family member 4): mullerian aplasia and hyperandrogenism (OMIM:158330, 1/1)
